Gene set: uranyl acetate
Species: Homo sapiens
Database: Harmonizome dataset CTD Gene-Chemical Interactions
Link: http://ctdbase.org/detail.go?type=chem&acc=C005460
Set type: chemical
Association: gene-chemical associations by manual literature curation
Measurement: association by literature curation

Genes (12):
- BCL2 (BCL2 apoptosis regulator)
- YWHAB (tyrosine 3-monooxygenase/tryptophan 5-monooxygenase activation protein beta)
- ITPR2 (inositol 1,4,5-trisphosphate receptor type 2)
- CASP8 (caspase 8)
- ITPR1 (inositol 1,4,5-trisphosphate receptor type 1)
- HSPA1A (heat shock protein family A (Hsp70) member 1A)
- ACHE (acetylcholinesterase (Yt blood group))
- HMGB1 (high mobility group box 1)
- CHRM1 (cholinergic receptor muscarinic 1)
- BAX (BCL2 associated X, apoptosis regulator)
- ACTB (actin beta)
- CASP3 (caspase 3)
